Organism: Caenorhabditis elegans
Source: Gene Ontology annotations
Aspect: cellular component
Evidence codes: IEA electronic annotation

Genes annotated directly (1):
- gmpr-1: part of, IEA

GO term: GMP reductase complex
An oxidoreductase complex which is capable of GMP reductase activity. It catalyses the irreversible reaction: GMP + 2 H+ + NADPH => IMP + NADP+ + NH4.
Identifier: GO:1902560
Parent terms: is a oxidoreductase complex
